Organism: Gallus gallus
Source: Gene Ontology annotations
Aspect: molecular function
Evidence codes: IEA electronic annotation

Genes annotated directly (1):
- SLC5A1 (solute carrier family 5 member 1): enables, IEA

GO term: galactose:sodium symporter activity
Enables the transfer of a solute or solutes from one side of a membrane to the other according to the reaction: galactose(out) + Na+(out) = glucose(in) + Na+(in).
Identifier: GO:0015371
Parent terms: is a galactose transmembrane transporter activity; is a carbohydrate:monoatomic cation symporter activity; is a solute:sodium symporter activity
